# Monocyte-derived macrophage, Blood

Organism: Mus musculus
Source: CellMarker 2.0
Tissue: Blood
Condition: normal

Marker genes (16):
- H2 (histocompatibility-2, MHC): review (PMID 33775905)
- Cd80 (CD80 antigen): review (PMID 33775905)
- Tlr1 (toll-like receptor 1): review (PMID 33775905)
- Cd163 (CD163 antigen): review (PMID 33775905)
- Cd86 (CD86 antigen): review (PMID 33775905)
- Arg1 (arginase, liver): review (PMID 33775905)
- Nos2 (nitric oxide synthase 2, inducible): review (PMID 33775905)
- Ccr2 (C-C motif chemokine receptor 2): review (PMID 33775905)
- Tlr8 (toll-like receptor 8): review (PMID 33775905)
- Chil3 (chitinase-like 3): reported as Ym1; review (PMID 33775905)
- Tlr4 (toll-like receptor 4): review (PMID 33775905)
- Mrc1 (mannose receptor, C type 1): reported as CD206; review (PMID 33775905)
- Tlr2 (toll-like receptor 2): review (PMID 33775905)
- Adgre1 (adhesion G protein-coupled receptor E1): reported as F4/80; experiment (PMID 31829999)
- Retnla (resistin like alpha): reported as Fizz1; review (PMID 33775905)
- Itgam (integrin alpha M): experiment (PMID 31829999)

Papers: Soluble PD-L1 improved direct ARDS by reducing monocyte-derived macrophages. JCI insight 2019 (PMID 31829999) | Macrophage phenotypes in tissue repair and the foreign body response: Implications for biomaterial-based regenerative medicine strategies. Acta biomaterialia 2021 (PMID 33775905)
